Set: fibrous dysplasia
Species: Homo sapiens
Database: Harmonizome dataset DISEASES Text-mining Gene-Disease Association Evidence Scores
Description: A bone remodeling disease that results_in the destruction of normal bone and replacing it with fibrous bone tissue. (Human Disease Ontology, DOID_0080031)
Set type: disease
Association: gene-disease associations from automated text-mining of biomedical literature
Measurement: association by text-mining

Genes (91):
GNAS, ALPG, ALPP, ALPL, GNA15, GNA11, FGF23, USP6, BGLAP, FOS, IBSP, SPARC, TWSG1, RUNX2, LEFTY2, SMUG1, MAS1, LEFTY1, PRKACA, IGF1, MSX2, KAT2B, PTH, PRL, ADCY2,
CHPF, TNKS2, GNRH1, SLC34A1, HMMR, PRKCA, LRP5, ANO5, ANKH, SH3BP2, PGK1, CALD1, SMAD6, S100A1, CAND2, SOST, MON1A, MEPE, CYS1, PROKR2, ACVR1, OMG, PDHX, CALCA, CDH11,
SST, FMN1, MRPL49, NIPBL, ITGAV, CDK4, NF1, SFRP4, PLOD1, DSC3, PROK2, SPP1, SH3BP5, TRH, TNFRSF11A, HDAC4, RECQL4, KNTC1, EMP1, MDM2, WWOX, SP7, BMP2, CDIPT, S100A6,
AR, PITX2, FURIN, FGF8, MSX1, BCS1L, CA8, IHH, GHRH, SHH, HSF4, AXIN1, ACP3, ANOS1, LYVE1, SELPLG
